Relations of Homo sapiens ARHGAP25 in curated interaction databases, through Pathway Commons

ARHGAP25 interacts with ACACA (BioGRID) [PMID 26186194]; ALDH18A1 (BioGRID) [PMID 32203420]; ANGEL1 (BioGRID) [PMID 26186194]; AP5B1 (IntAct/BioGRID) [PMID 26186194, 28514442]; ATG7 (IntAct/BioGRID) [PMID 26186194, 28514442, 33961781]; CAMK2D (IntAct/BioGRID) [PMID 26186194, 32203420]; CAMK2G (IntAct/BioGRID) [PMID 26186194, 32203420]; CCT6A (IntAct) [PMID 32814053]; CDHR3 (IntAct) [PMID 32814053]; CDKN2A (IntAct/BioGRID) [PMID 32203420]; CKAP4 (BioGRID) [PMID 32203420]; DDX11L8 (BioGRID) [PMID 26186194]; DMWD (IntAct/BioGRID) [PMID 26186194, 28514442, 33961781]; DPP9 (BioGRID) [PMID 26186194]; DPYSL4 (BioGRID) [PMID 26186194]; DSTYK (IntAct/BioGRID) [PMID 26186194, 28514442, 33961781]; DYNC2H1 (BioGRID) [PMID 26186194]; EIF6 (BioGRID) [PMID 32203420]; GTF2H2 (BioGRID) [PMID 26186194]; HACD3 (BioGRID) [PMID 32203420]; HERC3 (BioGRID) [PMID 26186194]; HTT (IntAct) [PMID 17500595]; INTS14 (BioGRID) [PMID 26186194]; KDM5C (IntAct/BioGRID) [PMID 26186194, 28514442, 33961781]; LANCL1 (BioGRID) [PMID 32203420].
ARHGAP25 interacts with LGALS3BP (BioGRID) [PMID 32203420]; MAGEB6 (IntAct) [PMID 32814053]; MAT2A (IntAct/BioGRID) [PMID 32203420]; MAT2B (IntAct/BioGRID) [PMID 32203420]; MSTO1 (IntAct/BioGRID) [PMID 26186194, 28514442, 33961781]; MTCH2 (IntAct/BioGRID) [PMID 32203420]; NPRL3 (BioGRID) [PMID 26186194]; PER1 (IntAct/BioGRID) [PMID 26186194, 28514442, 33961781]; POLD1 (BioGRID) [PMID 26186194]; POTEE (BioGRID) [PMID 32203420]; PPM1G (BioGRID) [PMID 32203420]; PPP1R9B (BioGRID) [PMID 32203420]; PPP2R1A (BioGRID) [PMID 32203420]; PRDX4 (BioGRID) [PMID 32203420]; PSMA1 (BioGRID) [PMID 32203420]; RBBP7 (IntAct/BioGRID) [PMID 32203420]; RECQL4 (IntAct/BioGRID) [PMID 26186194, 28514442, 33961781]; SEC23IP (IntAct/BioGRID) [PMID 26186194, 28514442]; TBL3 (IntAct/BioGRID) [PMID 26186194, 28514442, 33961781]; THUMPD3 (BioGRID) [PMID 26186194]; TRIM27 (BioGRID) [PMID 26186194]; TRIM65 (BioGRID) [PMID 26186194, 33961781]; UBA1 (BioGRID) [PMID 32203420]; UBA6 (IntAct/BioGRID) [PMID 26186194, 28514442, 33961781]; VDAC2 (IntAct) [PMID 32814053].
ARHGAP25 interacts with WDCP (BioGRID) [PMID 26186194]; WRAP53 (IntAct/BioGRID) [PMID 28514442]; XPO1 (BioGRID) [PMID 32203420].